Organism: Homo sapiens
Source: Harmonizome dataset Sanger Dependency Map Cancer Cell Line Proteomics
Set type: cell line
Association: gene-cell line associations by differential expression of genes across cell lines
Measurement: protein expression by mass spectrometry

Higher abundance (100):
- ABHD10 (abhydrolase domain containing 10, depalmitoylase)
- ACAD8 (acyl-CoA dehydrogenase family member 8)
- ACAT1 (acetyl-CoA acetyltransferase 1)
- ACP6 (acid phosphatase 6, lysophosphatidic)
- ACSS1 (acyl-CoA synthetase short chain family member 1)
- ALG2 (ALG2 alpha-1,3/1,6-mannosyltransferase)
- ALG5 (ALG5 dolichyl-phosphate beta-glucosyltransferase)
- APLP2 (amyloid beta precursor like protein 2)
- APMAP (adipocyte plasma membrane associated protein)
- APOOL (apolipoprotein O like)
- ATRAID (all-trans retinoic acid induced differentiation factor)
- C1QBP (complement C1q binding protein)
- CAT (catalase)
- CCDC90B (coiled-coil domain containing 90B)
- CCNY (cyclin Y)
- CCNYL1 (cyclin Y like 1)
- CD81 (CD81 molecule)
- CDK18 (cyclin dependent kinase 18)
- CETN2 (centrin 2)
- CHID1 (chitinase domain containing 1)
- CHMP7 (charged multivesicular body protein 7)
- CISD1 (CDGSH iron sulfur domain 1)
- CLCN7 (Cl-/H+ antiporter 7)
- COA4 (cytochrome c oxidase assembly factor 4 homolog)
- COPRS (coordinator of PRMT5 and differentiation stimulator)
- CRYBG3 (crystallin beta-gamma domain containing 3)
- CYB5B (cytochrome b5 type B)
- DARS2 (aspartyl-tRNA synthetase 2, mitochondrial)
- DHRS7 (dehydrogenase/reductase 7)
- DLAT (dihydrolipoamide S-acetyltransferase)
- DLST (dihydrolipoamide S-succinyltransferase)
- DNAJC19 (DnaJ heat shock protein family (Hsp40) member C19)
- DNAJC3 (DnaJ heat shock protein family (Hsp40) member C3)
- ECHS1 (enoyl-CoA hydratase, short chain 1)
- EI24 (EI24 autophagy associated transmembrane protein)
- ERBB2 (erb-b2 receptor tyrosine kinase 2)
- ERLIN1 (ER lipid raft associated 1)
- ERMP1 (endoplasmic reticulum metallopeptidase 1)
- FAM3C (FAM3 metabolism regulating signaling molecule C)
- FASTKD5 (FASTK mitochondrial RNA regulator 5)
- FOXRED1 (FAD dependent oxidoreductase domain containing 1)
- FXN (frataxin)
- GALK1 (galactokinase 1)
- GFM2 (GTP dependent ribosome recycling factor mitochondrial GFM2)
- GRB7 (growth factor receptor bound protein 7)
- HOXC10 (homeobox C10)
- HSD17B10 (hydroxysteroid 17-beta dehydrogenase 10)
- HSD17B12 (hydroxysteroid 17-beta dehydrogenase 12)
- HSDL2 (hydroxysteroid dehydrogenase like 2)
- HSPA5 (heat shock protein family A (Hsp70) member 5)
- HYOU1 (hypoxia up-regulated 1)
- LOC442389
- MCCC1 (methylcrotonyl-CoA carboxylase subunit 1)
- MCCC2 (methylcrotonyl-CoA carboxylase subunit 2)
- MCEE (methylmalonyl-CoA epimerase)
- MGME1 (mitochondrial genome maintenance exonuclease 1)
- MGST2 (microsomal glutathione S-transferase 2)
- MIEN1 (migration and invasion enhancer 1)
- MIMS1 (mitochondrial inner membrane structural 1)
- MKKS (MKKS centrosomal shuttling protein)
- MT-ATP6 (mitochondrially encoded ATP synthase 6)
- NADK2 (NAD kinase 2, mitochondrial)
- NCLN (nicalin)
- NDUFA3 (NADH:ubiquinone oxidoreductase subunit A3)
- NDUFAF3 (NADH:ubiquinone oxidoreductase complex assembly factor 3)
- NDUFAF4 (NADH:ubiquinone oxidoreductase complex assembly factor 4)
- NKRF (NFKB repressing factor)
- NOLC1 (nucleolar and coiled-body phosphoprotein 1)
- NOMO1 (NODAL modulator 1)
- NUDT19 (nudix hydrolase 19)
- NYX (nyctalopin)
- OXCT1 (3-oxoacid CoA-transferase 1)
- PDCD6 (programmed cell death 6)
- PDHX (pyruvate dehydrogenase complex component X)
- PDS5B (PDS5 cohesin associated factor B)
- PGRMC2 (progesterone receptor membrane component 2)
- PLCH1 (phospholipase C eta 1)
- PRDX3 (peroxiredoxin 3)
- PSAP (prosaposin)
- QSOX2 (quiescin sulfhydryl oxidase 2)
- RALBP1 (ralA binding protein 1)
- RFT1 (RFT1 glycolipid translocator homolog)
- RP2 (RP2 activator of ARL3 GTPase)
- SDR39U1 (short chain dehydrogenase/reductase family 39U member 1)
- SLC30A5 (solute carrier family 30 member 5)
- SLC34A2 (solute carrier family 34 member 2)
- SLC38A2 (solute carrier family 38 member 2)
- SMPDL3B (sphingomyelin phosphodiesterase acid like 3B)
- SPCS3 (signal peptidase complex subunit 3)
- ST14 (ST14 transmembrane serine protease matriptase)
- SUPV3L1 (Suv3 like RNA helicase)
- TFAM (transcription factor A, mitochondrial)
- TIMM13 (translocase of inner mitochondrial membrane 13)
- TIMM8A (translocase of inner mitochondrial membrane 8A)
- TMED4 (transmembrane p24 trafficking protein 4)
- TMEM179B (transmembrane protein 179B)
- TMF1 (TATA element modulatory factor 1)
- TRMT11 (tRNA methyltransferase 11)
- WDR18 (WD repeat domain 18)
- ZFR (zinc finger RNA binding protein)

Lower abundance (100):
AAK1, ABCF3, AGAP3, ANKRD13A, ARMC1, ATOX1, AURKA, BAG4, BRCC3, CCDC9, CDK2AP1, CDK5, CEACAM1, CNST, CSDE1, CTSS, DNM1, DNM1P26, DSE, DTX3L, DYNLT3, EDC4, EIF2B5, EIF4EBP1, ELAC2,
ERVK-5, FAH, FGFRL1, FLYWCH2, FNTA, FRA1D, FTO, GALNS, GEMIN6, GGA1, GIT1, GLMN, GNL1, GSK3A, HBS1L, HDHD2, HNRNPH1, HPS5, HSD3B1, HYCC1, KCMF1, LOC105373271, LRCH3, MAP7D1, MAPK14,
MAPK9, MCTS1, MIR3910-2, MMP14, NECAP2, NEMF, NFKBIE, NID1, NR3C1, NUDCD2, NUDT16L1, NUTF2, PABPC1L, PEPD, PGP, PKN1, PRKAA1, RABGAP1, RPS10, RPS13, RPS16, RPS18, RPS19, RPS2, RPS25,
RPS27, RPS3, RPS4X, RPS5, RPS7, RPS8, SETD3, SIRT3, SMARCA1, SPATA16, SPC24, STAT3, STK10, SUPT7L, TACC2, TGFBR1, TRIP10, TUBGCP2, UBAP2, USP19, USP47, UXT, VPS4A, VRK3, XRN1

Set: SK-GT-2
cell line derived from -666 (Catalogue of Somatic Mutations In Cancer)
Link: https://cellmodelpassports.sanger.ac.uk/passports/SIDM00393
